Organism: Homo sapiens
Source: miEAA, NPInter mature

microRNAs (1):
hsa-miR-106a-3p

microRNA set: TM4SF1-AS1
